Organism: Homo sapiens
Source: Enrichr library Rare Diseases AutoRIF Gene Lists
Set type: genes associated with a disease
Resource: https://amp.pharm.mssm.edu/geneshot/

Genes (114):
- ACE (angiotensin I converting enzyme)
- ADAM17 (ADAM metallopeptidase domain 17)
- AGA (aspartylglucosaminidase)
- AHSG (alpha 2-HS glycoprotein)
- ALB (albumin)
- ATP6V1B1 (ATPase H+ transporting V1 subunit B1)
- BAD (BCL2 associated agonist of cell death)
- BMP7 (bone morphogenetic protein 7)
- BOLL (boule RNA binding protein)
- C2 (complement C2)
- C3 (complement C3)
- C5 (complement C5)
- C6 (complement C6)
- CA2 (carbonic anhydrase 2)
- CAD (carbamoyl-phosphate synthetase 2, aspartate transcarbamylase, and dihydroorotase)
- CALB1 (calbindin 1)
- CASR (calcium sensing receptor)
- CD4 (CD4 molecule)
- CGN (cingulin)
- CHIA (chitinase acidic)
- CLC (Charcot-Leyden crystal galectin)
- CLCN5 (Cl-/H+ antiporter 5)
- CLDN16 (claudin 16)
- CLDN19 (claudin 19)
- CPD (carboxypeptidase D)
- CRAT (carnitine O-acetyltransferase)
- CRP (C-reactive protein)
- CSK (C-terminal Src kinase)
- CTNS (cystinosin, lysosomal cystine transporter)
- CYP24A1 (cytochrome P450 family 24 subfamily A member 1)
- CYP27A1 (cytochrome P450 family 27 subfamily A member 1)
- CYP27B1 (cytochrome P450 family 27 subfamily B member 1)
- CYP2R1 (cytochrome P450 family 2 subfamily R member 1)
- DBP (D-box binding PAR bZIP transcription factor)
- DKK1 (dickkopf Wnt signaling pathway inhibitor 1)
- DMP1 (dentin matrix acidic phosphoprotein 1)
- DPYD (dihydropyrimidine dehydrogenase)
- EGFR (epidermal growth factor receptor)
- EGR1 (early growth response 1)
- ELL (elongation factor for RNA polymerase II)
- ENPP1 (ectonucleotide pyrophosphatase/phosphodiesterase 1)
- ESPN (espin)
- FAH (fumarylacetoacetate hydrolase)
- FAM20C (FAM20C golgi associated secretory pathway kinase)
- FGF2 (fibroblast growth factor 2)
- FGF23 (fibroblast growth factor 23)
- FGFR1 (fibroblast growth factor receptor 1)
- FGFR2 (fibroblast growth factor receptor 2)
- FH (fumarate hydratase)
- FOS (Fos proto-oncogene, AP-1 transcription factor subunit)
- FURIN (furin, paired basic amino acid cleaving enzyme)
- GALNT3 (polypeptide N-acetylgalactosaminyltransferase 3)
- GLA (galactosidase alpha)
- HP (haptoglobin)
- HPD (4-hydroxyphenylpyruvate dioxygenase)
- ITCH (itchy E3 ubiquitin protein ligase)
- KIT (KIT proto-oncogene, receptor tyrosine kinase)
- KL (klotho)
- KLB (klotho beta)
- KY (kyphoscoliosis peptidase)
- LDLR (low density lipoprotein receptor)
- MAK (male germ cell associated kinase)
- MAL (mal, T cell differentiation protein (MAL blood group))
- MALL (mal, T cell differentiation protein like)
- MARCO (macrophage receptor with collagenous structure)
- MBP (myelin basic protein)
- MEPE (matrix extracellular phosphoglycoprotein)
- MGP (matrix Gla protein)
- MOS (MOS proto-oncogene, serine/threonine kinase)
- MYC (MYC proto-oncogene, bHLH transcription factor)
- NFIA (nuclear factor I A)
- NPS (neuropeptide S)
- NUCLEOLIN (nucleolin multifunctional protein)
- OCRL (OCRL inositol polyphosphate-5-phosphatase)
- OLAH (oleoyl-ACP hydrolase)
- OSCAR (osteoclast associated Ig-like receptor)
- PHEX (phosphate regulating endopeptidase X-linked)
- PIP (prolactin induced protein)
- PKD2 (polycystin 2, transient receptor potential cation channel)
- POLE (DNA polymerase epsilon, catalytic subunit)
- POMC (proopiomelanocortin)
- PTH (parathyroid hormone)
- PTH1R (parathyroid hormone 1 receptor)
- PTS (6-pyruvoyltetrahydropterin synthase)
- REN (renin)
- RHO (rhodopsin)
- RHOB (ras homolog family member B)
- RUNX2 (RUNX family transcription factor 2)
- S100G (S100 calcium binding protein G)
- SCD (stearoyl-CoA desaturase)
- SFRP4 (secreted frizzled related protein 4)
- SLC17A2 (solute carrier family 17 member 2)
- SLC20A2 (solute carrier family 20 member 2)
- SLC2A2 (solute carrier family 2 member 2)
- SLC34A1 (solute carrier family 34 member 1)
- SLC34A2 (solute carrier family 34 member 2)
- SLC34A3 (solute carrier family 34 member 3)
- SLC4A1 (solute carrier family 4 member 1 (Diego blood group))
- SMAD2 (SMAD family member 2)
- SOST (sclerostin)
- SPP1 (secreted phosphoprotein 1)
- SRI (sorcin)
- STH (saitohin)
- TG (thyroglobulin)
- TNF (tumor necrosis factor)
- TNFRSF11A (TNF receptor superfamily member 11a)
- TNFRSF11B (TNF receptor superfamily member 11b)
- TNFSF11 (TNF superfamily member 11)
- TRPM6 (transient receptor potential cation channel subfamily M member 6)
- TRPV5 (transient receptor potential cation channel subfamily V member 5)
- TRPV6 (transient receptor potential cation channel subfamily V member 6)
- TYR (tyrosinase)
- VDR (vitamin D receptor)
- VIT (vitrin)

Gene set: Renal rickets
